GO term: regulation of presynaptic cytosolic calcium ion concentration
Species: Rattus norvegicus
Database: Gene Ontology annotations
Description: Any process that regulates the concentration of calcium in the presynaptic cytosol.
Identifier: GO:0099509
Synonyms: regulation of presynaptic cytosolic calcium levels
Parent terms: is a regulation of cytosolic calcium ion concentration; is a neuron cellular homeostasis
Aspect: biological process
Evidence codes: EXP inferred from experiment; IBA biological aspect of ancestor; IDA direct assay; IEA electronic annotation; IEP expression pattern; IMP mutant phenotype; ISO sequence orthology

Genes annotated directly (16):
- Erc1 (ELKS/RAB6-interacting/CAST family member 1): involved in, ISO
- Cdk5 (cyclin-dependent kinase 5): involved in, IDA (occurs in hippocampal formation) PMID:23699505; IMP (occurs in hippocampal formation) PMID:23699505
- Npy (neuropeptide Y): involved in, EXP (occurs in cerebral cortex) PMID:16026936; IDA (occurs in cerebral cortex) PMID:16026936
- Adora1 (adenosine A1 receptor): involved in, EXP (occurs in calyx of Held) PMID:12963795; IDA (occurs in calyx of Held) PMID:12963795
- P2ry2 (purinergic receptor P2Y2): involved in, EXP (occurs in glutamatergic synapse; occurs in hippocampal formation) PMID:16000618; IDA (occurs in glutamatergic synapse; occurs in hippocampal formation) PMID:16000618; IEP (occurs in glutamatergic synapse; occurs in hippocampal formation) PMID:16000618
- P2rx2 (purinergic receptor P2X 2): involved in, EXP (occurs in glutamatergic synapse; occurs in hippocampal formation) PMID:16000618; IDA (occurs in glutamatergic synapse; occurs in hippocampal formation) PMID:16000618; IEP (occurs in glutamatergic synapse; occurs in hippocampal formation) PMID:16000618
- Erc2 (ELKS/RAB6-interacting/CAST family member 2): involved in, ISO
- P2ry4 (pyrimidinergic receptor P2Y4): involved in, EXP (occurs in glutamatergic synapse; occurs in hippocampal formation) PMID:16000618; IDA (occurs in glutamatergic synapse; occurs in hippocampal formation) PMID:16000618; IEP (occurs in glutamatergic synapse; occurs in hippocampal formation) PMID:16000618
- P2rx1 (purinergic receptor P2X 1): involved in, EXP (occurs in glutamatergic synapse; occurs in hippocampal formation) PMID:16000618; IDA (occurs in glutamatergic synapse; occurs in hippocampal formation) PMID:16000618; IEP (occurs in glutamatergic synapse; occurs in hippocampal formation) PMID:16000618
- Ncs1 (neuronal calcium sensor 1): involved in, IDA (occurs in calyx of Held) PMID:11910115; IMP (occurs in calyx of Held) PMID:11910115
- Kcnh1 (potassium voltage-gated channel subfamily H member 1): involved in, IBA; ISO
- Cnr1 (cannabinoid receptor 1): involved in, ISO
- Sv2b (synaptic vesicle glycoprotein 2b): involved in, IBA; ISO
- Marcksl1 (MARCKS-like 1): involved in, IDA (occurs in cerebellum) PMID:16987251; IEP (occurs in cerebellum) PMID:16987251; IMP (occurs in cerebellum) PMID:16987251
- P2ry1 (purinergic receptor P2Y1): involved in, EXP (occurs in glutamatergic synapse; occurs in hippocampal formation) PMID:16000618; IDA (occurs in glutamatergic synapse; occurs in hippocampal formation) PMID:16000618; IEP (occurs in glutamatergic synapse; occurs in hippocampal formation) PMID:16000618
- Npy1r (neuropeptide Y receptor Y1): involved in, EXP (occurs in cerebral cortex) PMID:16026936; IDA (occurs in cerebral cortex) PMID:16026936

Genes annotated directly: involved in, IEA (13):
- Rimbp2 (RIMS binding protein 2)
- Cacnb2 (calcium voltage-gated channel auxiliary subunit beta 2)
- Atp2b3 (ATPase plasma membrane Ca2+ transporting 3)
- Cacna1a (calcium voltage-gated channel subunit alpha1 A)
- Tspoap1 (TSPO associated protein 1)
- Cacna1b (calcium voltage-gated channel subunit alpha1 B)
- Calb1 (calbindin 1)
- Htr1b (5-hydroxytryptamine receptor 1B)
- Calb2 (calbindin 2)
- Cacna1d (calcium voltage-gated channel subunit alpha1 D)
- Cacna1e (calcium voltage-gated channel subunit alpha1 E)
- Osbpl2 (oxysterol binding protein-like 2)
- Cacnb4 (calcium voltage-gated channel auxiliary subunit beta 4)
